GO term: response to gibberellin
Species: Arabidopsis thaliana
Database: Gene Ontology annotations
Description: Any process that results in a change in state or activity of a cell or an organism (in terms of movement, secretion, enzyme production, gene expression, etc.) as a result of a gibberellin stimulus.
Identifier: GO:0009739
Synonyms: response to gibberellin stimulus
Parent terms: is a response to hormone; is a response to lipid; is a response to oxygen-containing compound
Child terms with annotated genes: cellular response to gibberellin stimulus (62)
Aspect: biological process
Evidence codes: IBA biological aspect of ancestor; IDA direct assay; IEA electronic annotation; IEP expression pattern; IGI genetic interaction; IMP mutant phenotype; ISS sequence or structural similarity; TAS traceable author statement

Genes annotated directly (79):
- ABI5 (Basic-leucine zipper (bZIP) transcription factor family protein): acts upstream of or within, IEP PMID:18941053
- AGL20 (AGAMOUS-like 20): involved in, IEP PMID:18466303
- AGL24 (AGAMOUS-like 24): involved in, IEP PMID:18339670
- AMY1 (alpha-amylase-like protein): acts upstream of or within, IEP PMID:15927942
- ARC5 (P-loop containing nucleoside triphosphate hydrolases superfamily protein): involved in, IEP PMID:23020316
- ARC6 (Chaperone DnaJ-domain superfamily protein): involved in, IEP PMID:23020316
- AT1G09190 (Tetratricopeptide repeat (TPR)-like superfamily protein): involved in, IEP PMID:38069246
- AT1G16950 (uncharacterized protein): involved in, IEP PMID:24179095
- AT1G31760 (SWIB/MDM2 domain superfamily protein): involved in, IEP PMID:38069246
- AT1G74120 (Mitochondrial transcription termination factor family protein): involved in, IEP PMID:38069246
- AT1G79220 (Mitochondrial transcription termination factor family protein): involved in, IEP PMID:38069246
- AT2G16750 (kinase with adenine nucleotide alpha hydrolases-like domain-containing protein): involved in, IEP PMID:22492352
- AT2G31730 (basic helix-loop-helix (bHLH) DNA-binding superfamily protein): acts upstream of or within, IEP PMID:17933900
- AT2G34340 (senescence regulator (Protein of unknown function, DUF584)): acts upstream of or within, IEP PMID:17933900
- AT2G37320 (Tetratricopeptide repeat (TPR)-like superfamily protein): involved in, IEP PMID:38069246
- AT3G11280 (Duplicated homeodomain-like superfamily protein): acts upstream of or within, IEP PMID:17933900
- AT4G32460 (choice-of-anchor C domain protein, putative (Protein of unknown function, DUF642)): involved in, IEP PMID:25442819
- AT5G08520 (Duplicated homeodomain-like superfamily protein): involved in, IEP PMID:16463103
- AT5G14920 (Gibberellin-regulated family protein): acts upstream of or within, IEP PMID:23378382 | involved in, IBA
- AT5G17960 (Cysteine/Histidine-rich C1 domain family protein): acts upstream of or within, IEP PMID:25590629
- AT5G47390 (myb-like transcription factor family protein): involved in, IEA
- AT5G50915 (basic helix-loop-helix (bHLH) DNA-binding superfamily protein): acts upstream of or within, IEP PMID:17933900
- AT5G58787 (RING/U-box superfamily protein): involved in, IEP PMID:36087409
- AT5G66815 (uncharacterized protein): involved in, IEP PMID:24179095
- ATARCA (Transducin/WD40 repeat-like superfamily protein): acts upstream of or within, IEP PMID:22951405
- AtHB23 (homeobox protein 23): acts upstream of or within, IEP PMID:17387478
- BT4 (BTB and TAZ domain protein 4): acts upstream of or within, IEP PMID:17933900
- CGA1 (cytokinin-responsive gata factor 1): involved in, IEP PMID:20844019
- CP1: acts upstream of or within, TAS PMID:17449805
- ETR1 (Signal transduction histidine kinase, hybrid-type, ethylene sensor): acts upstream of or within, IMP PMID:12121467; IMP PMID:15773852
- EXP3 (Barwin-like endoglucanases superfamily protein): acts upstream of or within, TAS PMID:17449805
- EXPA1 (expansin A1): acts upstream of or within, TAS PMID:17449805
- FTSZ2-1 (Tubulin/FtsZ family protein): involved in, IEP PMID:23020316
- GA20OX1 (2-oxoglutarate (2OG) and Fe(II)-dependent oxygenase superfamily protein): acts upstream of or within, IEP PMID:7604047
- GA20OX2 (gibberellin 20 oxidase 2): acts upstream of or within, IEP PMID:15927942; IEP PMID:17933900
- GA3OX1 (gibberellin 3-oxidase 1): acts upstream of or within, IEP PMID:15927942; IEP PMID:17277098; IEP PMID:17933900
- GAI (GRAS family transcription factor family protein): acts upstream of or within, IEP PMID:17333251 | involved in, IGI with RGA1 PMID:11606552; IMP PMID:11606552; IBA
- GASA1 (GAST1 protein homolog 1): acts upstream of or within, IDA PMID:10849358; IMP PMID:7727751 | involved in, IBA
- GASA3 (GAST1 protein homolog 3): acts upstream of or within, TAS PMID:7727751 | involved in, IBA
- GASA4 (GAST1 protein homolog 4): acts upstream of or within, IMP PMID:9520278 | involved in, IBA
- GID1A (alpha/beta-Hydrolases superfamily protein): acts upstream of or within, IEP PMID:17933900; IGI with GA1 PMID:18827182 | involved in, IGI with GID1C PMID:24961590; IMP PMID:24961590
- GID1B (alpha/beta-Hydrolases superfamily protein): acts upstream of or within, IEP PMID:17933900; IGI with GA1 PMID:18827182
- GID1C (alpha/beta-Hydrolases superfamily protein): acts upstream of or within, IGI with GA1 PMID:18827182 | involved in, IGI with GID1A PMID:24961590
- GIS (C2H2 and C2HC zinc fingers superfamily protein): acts upstream of or within, IMP PMID:16679458 | involved in, IEA; IBA
- GIS2 (C2H2 and C2HC zinc fingers superfamily protein): acts upstream of or within, IMP PMID:17507408 | involved in, IEA; IBA
- GNC (GATA type zinc finger transcription factor family protein): involved in, IEP PMID:20844019
- GRF1: acts upstream of or within, IEP PMID:32060178
- GRF3: acts upstream of or within, IEP PMID:32060178
- GRF5: acts upstream of or within, IEP PMID:32060178; IMP PMID:32060178
- HB23 (homeobox protein 23): involved in, IEP PMID:17387478
- IQD22 (IQ-domain 22): acts upstream of or within, IEP PMID:17933900
- LBD40 (LOB domain-containing protein 40): acts upstream of or within, IEP PMID:17933900
- LEP (Integrase-type DNA-binding superfamily protein): acts upstream of or within, IMP PMID:16339853 | involved in, IBA
- LIP1: involved in, IEP PMID:24989044
- MAP18 (microtubule-associated protein 18): acts upstream of or within, IEP PMID:20061304
- MIF1 (mini zinc finger 1): acts upstream of or within, IMP PMID:16412086
- MYB101 (myb domain protein 101): involved in, IEP PMID:20699403
- MYB33 (myb domain protein 33): involved in, IEP PMID:11743113
- NTL8 (NTM1-like 8): involved in, IDA PMID:18363782
- PDV1 (plastid division1): involved in, IEP PMID:23020316
- PDV2 (plastid division2): involved in, IEP PMID:23020316
- PKL (chromatin remodeling factor CHD3 (PICKLE)): acts upstream of or within, IMP PMID:9204906
- RGA1 (GRAS family transcription factor family protein): involved in, IGI with GAI PMID:11606552; IMP PMID:11606552; IBA
- RGL1 (RGA-like 1): acts upstream of or within, IEP PMID:17333251 | involved in, IBA
- RGL2 (RGA-like 2): acts upstream of or within, IEP PMID:17333251; IEP PMID:18941053 | involved in, IBA
- RGL3 (RGA-like protein 3): acts upstream of or within, IEP PMID:17333251; ISS PMID:11826301 | involved in, IBA
- RING (SBP (S-ribonuclease binding protein) family protein): acts upstream of or within, IEP PMID:17933900
- SCL3 (scarecrow-like 3): acts upstream of or within, IEP PMID:17933900 | involved in, IBA
- SHI (Lateral root primordium (LRP) protein-like protein): acts upstream of or within, IMP PMID:10368174
- SHOT1 (Mitochondrial transcription termination factor family protein): involved in, IEP PMID:38069246
- SNRK2.2 (SNF1-related protein kinase 2.2): acts upstream of or within, IGI with SNRK2.3 PMID:18941053
- SNRK2.3 (sucrose nonfermenting 1(SNF1)-related protein kinase 2.3): acts upstream of or within, IGI with SNRK2.2 PMID:18941053
- TCP14 (TEOSINTE BRANCHED, cycloidea and PCF (TCP) 14): acts upstream of or within, IMP PMID:17953649
- TFIIS (transcript elongation factor IIS): acts upstream of or within, IMP PMID:8587986
- TRM13 (Phosphatidylinositol N-acetyglucosaminlytransferase subunit P-like protein): acts upstream of or within, IEP PMID:17933900
- UBC17 (ubiquitin-conjugating enzyme 17): acts upstream of or within, IEP PMID:17933900
- WRKY27 (WRKY DNA-binding protein 27): acts upstream of or within, IEP PMID:17933900
- XERICO (RING/U-box superfamily protein): acts upstream of or within, IEP PMID:17933900
- ZFP8 (zinc finger protein 8): involved in, IEA; IBA

Genes annotated directly: involved in, IBA (12):
AT5G59845, AT2G14900, GASA6, AT3G10185, AT1G22690, GASA5, AT2G39540, PRP2, PRP4, AT2G30810, GASA2, AT2G18420

Shown not to apply (5):
- ERD14 (Dehydrin family protein): involved in, IEP PMID:8069491
- GID1A : involved in, IGI with GID1B PMID:24961590
- GID1B : involved in, IGI with GID1C PMID:24961590; IGI with GID1A PMID:24961590; IMP PMID:24961590
- GID1C : involved in, IGI with GID1B PMID:24961590; IMP PMID:24961590
- TCH2 (EF hand calcium-binding protein family): involved in, IEP PMID:16113225

Further genes annotated to more specific terms (43):
- AIP3 (ABI3-interacting protein 3)
- AT1G12080 (Vacuolar calcium-binding protein-like protein)
- AT1G62480 (Vacuolar calcium-binding protein-like protein)
- AT1G62660 (Glycosyl hydrolases family 32 protein)
- AT1G68360 (C2H2 and C2HC zinc fingers superfamily protein)
- AT2G03500 (Homeodomain-like superfamily protein)
- AT2G26130 (RING/U-box protein with C6HC-type zinc finger)
- AT3G03940 (Protein kinase family protein)
- AT3G56390 (WRKY transcription factor-like protein)
- AT3G59370 (Vacuolar calcium-binding protein-like protein)
- AT4G35030 (Protein kinase superfamily protein)
- AT5G04010 (F-box family protein)
- AT5G06550 (transferring glycosyl group transferase)
- AT5G18190 (Protein kinase family protein)
- AT5G63080 (2-oxoglutarate (2OG) and Fe(II)-dependent oxygenase superfamily protein)
- ATBETAFRUCT4 (Glycosyl hydrolases family 32 protein)
- GA1 (Terpenoid cyclases/Protein prenyltransferases superfamily protein)
- GA2 (Terpenoid cyclases/Protein prenyltransferases superfamily protein)
- GP ALPHA 1 (G protein alpha subunit 1)
- HY5 (Basic-leucine zipper (bZIP) transcription factor family protein)
- LFY (floral meristem identity control protein LEAFY (LFY))
- MYB0 (myb domain protein 0)
- MYB21 (myb domain protein 21)
- MYB24 (myb domain protein 24)
- MYB57 (myb domain protein 57)
- MYB65 (myb domain protein 65)
- NF-YC3 (nuclear factor Y, subunit C3)
- NF-YC4 (nuclear factor Y, subunit C4)
- NF-YC9 (nuclear factor Y, subunit C9)
- PDF2
- PFD1 (PREFOLDIN 1)
- PFD3 (prefoldin 3)
- PFD5 (prefoldin 5)
- PFD6 (prefoldin 6)
- PIF3 (phytochrome interacting factor 3)
- PIL5 (phytochrome interacting factor 3-like 5)
- SLY1 (F-box family protein)
- SLY2 (F-box family protein)
- SPY (Tetratricopeptide repeat (TPR)-like superfamily protein)
- TOPP4 (type one serine/threonine protein phosphatase 4)
- UBP14 (ubiquitin-specific protease 14)
- ZFP5 (zinc finger protein 5)
- ZFP6 (zinc finger protein 6)
